# MAPKAPK5 (MAPK activated protein kinase 5)

Organism: Homo sapiens
Source: PTMsigDB
Category: kinase substrate sites curated by PhosphoSitePlus

Substrates and sites (6):
- DNAJB1 (DnaJ heat shock protein family (Hsp40) member B1): S171; S151; S149
- TP53 (tumor protein p53): S37
- KALRN (kalirin RhoGEF kinase): S487
- TH (tyrosine hydroxylase): S19; S404; S40; S19
- RHEB (Ras homolog, mTORC1 binding): S130
- SEPTIN8 (septin 8): S192; S163
